# Foxc2 (forkhead box C2)

Organism: Mus musculus
Source: DoRothEA, low-confidence levels D and E
Confidence scale: A (highest, curated) to E (lowest, predicted from motifs or co-expression)

Confidence E, positive mode of regulation (811):
1500009L16Rik, 1700102P08Rik, 4921536K21Rik, 6820408C15Rik, 9130008F23Rik, A4galt, Abcb1a, Abcb1b, Abcb5, Abcg5, Abhd12b, Abl2, Abr, Acadl, Acadm, Acan, Ackr3, Ackr5, Acot7, Acox1, Acta2, Actc1, Actg2, Adamts1, Adcy5,
Adgra3, Adgrl2, Adgrl3, Adi1, Adora2a, Adra2c, Aebp1, Agbl1, Ak5, Akap12, Akap13, Akap6, Akt2, Aldh1a2, Aldh7a1, Alg1, Alkal2, Alox15, Ambra1, Amigo2, Amtn, Angpt2, Angptl7, Ankrd34c, Ankrd44,
Ankrd49, Ano1, Antxr1, Antxr2, Aoc3, Aopep, Arhgef10, Arhgef17, Arhgef25, Arid2, Armcx4, Arsj, Arsk, Art4, Artn, Asb2, Atad1, Atf7ip2, Atoh8, Atp10a, Atp2c1, Atp7a, Atp8b1, Atp8b4, Atpaf1,
Atr, Atrnl1, Atxn3, Aunip, AW554918, Axl, Azi2, B3galt2, B4galt3, Bcam, Bcl6, Bcl7b, Bclaf3, Bdp1, Bgn, Bhlhe22, Birc2, Bmpr1b, Bmx, Bnip3l, Brinp1, C1qtnf1, C1qtnf2, C1qtnf7, Cacna1a,
Cacna1c, Cacna1h, Cacnb2, Cald1, Calhm2, Capns1, Casq2, Cast, Cav1, Cavin4, Cbl, Ccdc14, Ccdc178, Ccdc185, Ccdc3, Ccl21a, Ccl21b, Ccl21c, Ccl21d, Ccn3, Ccn5, Cd320, Cd34, Cd36, Cdan1,
Cdh11, Cdh13, Cdh19, Cdh5, Cdh6, Cdkl3, Cdr2, Cds1, Cdyl, Cenpi, Cep152, Cfap20, Cfap298, Cfap69, Cfd, Chchd3, Cibar1, Cimip2a, Ckap5, Clasp1, Cldn10, Cldn11, Clec2m, Clic4, Cln3,
Clnk, Clrn3, Clstn2, Clu, Cnn1, Cnot1, Cnrip1, Cntn4, Col13a1, Col14a1, Col15a1, Col19a1, Col1a2, Col6a2, Col8a1, Cope, Copg1, Cox18, Cox7a1, Cp, Cpe, Cpt1c, Cpxm2, Cr2, Crb3,
Creg1, Crip2, Csdc2, Cspg4, Csrp1, Csrp2, Ctdsp2, Ctnna3, Cx3cl1, Cxxc1, Cyp1b1, Dab1, Dact1, Dact3, Dbn1, Dbndd2, Dcaf17, Dcbld1, Defb18, Des, Dgkb, Dgkg, Dguok, Dipk1a, Dipk2b,
Dlc1, Dmgdh, Dnah8, Dnajc16, Dnajc5g, Dock9, Dok6, Dpf3, Dpt, Dpy30, Dpysl3, Drd3, Dse, Dstn, Dtd2, Dusp21, Dydc2, Dzip1, Ear1, Ear10, Ear14, Ear2, Ear6, Ebf1, Ebf3,
Ecm2, Ecrg4, Ecscr, Edil3, Ednra, Efcab5, Efemp1, Efhd1, Egfr, Ehd2, Eid2, Eif4g3, Eln, Eml5, Emsy, Eno2, Enpep, Enpp3, Enpp5, Epb41, Epb41l3, Epha3, Erg, Esam, Ets1,
Exd1, Fam149b, Fam221a, Fam53b, Fam81b, Fasl, Fblim1, Fbln1, Fbln2, Fbxo48, Fem1b, Fer, Fez1, Fgf18, Fhl1, Fhl5, Filip1, Fkbp15, Flna, Flnc, Flt4, Focad, Fosl2, Foxc1, Foxd2,
Foxl1, Foxo1, Foxp2, Foxs1, Frmd4a, Fry, Frzb, Fto, Fzd10, G3bp1, G3bp2, Gabra1, Galnt10, Gapdhs, Gata6, Gbp2, Gbp2b, Gc, Gcnt2, Gdpd1, Gemin7, Gfra1, Gja4, Gldn, Glis2,
Glrx, Glud1, Gon4l, Gpc3, Gphn, Grik5, Gtf2f2, Gucy1b1, Gypc, Hapln3, Haus2, Heatr5a, Hey2, Heyl, Hk1, Hnrnpab, Hrc, Hrh1, Hrh2, Hspb7, Htr1b, Htr2a, Icam2, Ier5l, Ifi208,
Ifi213, Ifi214, Ifna1, Ifna11, Ifna12, Ifna13, Ifna14, Ifna15, Ifna16, Ifna2, Ifna4, Ifna5, Ifna6, Ifna7, Ifna9, Ifnab, Igf2, Igfbp6, Igfbp7, Igsf3, Il17a, Il1f10, Il21, Inhba, Inmt,
Ipo11, Ippk, Irag1, Islr, Itga5, Itga8, Itgbl1, Itih1, Itih3, Itpr1, Ivns1abp, Jag1, Jam3, Jph2, Kank1, Kank3, Kars1, Kcna5, Kcnab1, Kcne4, Kcnmb1, Kcnn3, Kcnq4, Kcnt1, Kdm2a,
Kif2a, Kit, Klhl30, Klhl6, Klk5, Klre1, Klrg1, Klrh1, Klri1, Klri2, Krtap3-1, Krtap4-6, Krtap4-7, Krtap4-8, Krtap4-9, Krtap5-2, L1cam, Lama4, Lamc1, Lbh, Lcmt1, Lct, Ldb3, Lef1, Lemd3,
Lgr6, Lhfp, Lims2, Lingo1, Lipe, Lipi, Lmcd1, Lmod1, Lox, Lpp, Lrrc10b, Lrrc32, Lrrc4b, Lrrc51, Lrrc7, Lta4h, Ltbp1, Ltbp2, Ltbp4, Lum, Macf1, Magt1, Map1b, Map9, Mapk10,
Mapk4, Marchf10, Mbd5, Mbl2, Mcam, Mccc1, Mcm5, Mctp1, Med30, Medag, Meioc, Memo1, Meox1, Meox2, Mettl3, Mfap4, Mgll, Mgp, Mid1, Mmp2, Mmrn1, Mmrn2, Mpdz, Mpp2, Mrgprf,
Mrpl20, Mrps10, Ms4a1, Msrb3, Mtarc1, Mtmr6, Myct1, Myh11, Myh9, Myl9, Mylk, Mymk, Myo3a, Myocd, Myom1, Myoz1, Myrip, Nab2, Nacad, Nalf1, Ncs1, Ndufb4, Ndufb8, Necab1, Nedd4l,
Negr1, Nek6, Nfasc, Niban1, Nkd1, Nlrc4, Notch3, Npnt, Npr1, Npy1r, Nr1i3, Nr2f2, Nr3c1, Nrg4, Nrgn, Nrn1, Nrxn1, Ntf3, Ntm, Ntrk2, Ntrk3, Nts, Nxph3, Oaz2, Ogfod2,
Ogn, Olfm1, Onecut1, Opcml, Opn3, Or10q1, Or10q12, Or10q1b, Or13c3, Or4b1, Or4b12, Or4b13, Or4b1b, Or4b1c, Or4b1d, Or4c11, Or4c11b, Or4c11c, Or51e2, Or52j3, Or5m3, Or5m3b, Or8d1, Or8d1b, Or8d23,
Osbp, Osr1, Otc, P2rx2, P2ry10, Pacs1, Pah, Parl, Parvg, Pcdh10, Pcdh17, Pcnp, Pde1a, Pde3a, Pde5a, Pdgfa, Pdgfrb, Pdlim3, Pdlim4, Pdlim7, Pdpk1, Pdpn, Pdzrn4, Pear1, Peli2,
Pgf, Pgm3, Pgm5, Pgp, Phc2, Phf13, Phldb2, Phtf2, Phyhip, Pi16, Plac9, Plcb1, Plcb4, Plch1, Plekhg2, Plgrkt, Pln, Pls3, Pmepa1, Poll, Poln, Polr3c, Pomc, Ppfia4, Ppp1r12b,
Ppp2r2b, Prdm16, Prdm6, Prima1, Prkg1, Procr, Prph, Prr14, Prr27, Prrc2c, Prrg4, Prrx1, Prrx2, Pstk, Ptchd1, Ptgir, Ptgis, Ptgs2, Ptma, Ptn, Ptp4a3, Ptprc, Ptprh, Rab42, Radil,
Raf1, Ramp1, Rasl12, Rbm24, Rbpms, Rbpms2, Rcan2, Reep1, Reln, Rerg, Rergl, Rfesd, Rftn1, Rgs1, Rgs6, Rgs7, Rgs7bp, Rhoj, Rimklb, Rims1, Riok3, Rnase2a, Rnase2b, Rnf111, Rnf112,
Rnf115, Rnf122, Rpl4, Rrad, Rtp2, Rufy3, Ryr2, S1pr3, Samd11, Sbno1, Sbspon, Scml4, Scn1b, Scn3b, Scn7a, Scrg1, Scube3, Sec31b, Sel1l3, Sema3b, Sema4d, Septin14, Serpinc1, Serping1, Sfrp2,
Sfrp4, Sgca, Sh3bgr, Shank3, Siah1a, Siah1b, Sirpa, Sirpb1a, Sirpb1b, Sirpb1c, Sla, Slamf6, Slc13a3, Slc16a11, Slc24a2, Slc25a19, Slc26a7, Slc30a3, Slc35f1, Slc35g3, Slc37a2, Slc38a4, Slc39a10, Slc4a5, Slc60a1,
Slc6a7, Slc7a2, Slc9c1, Slco1a1, Slco1a4, Slco1a5, Slco1a6, Slit3, Smad1, Smoc2, Snap23, Sncg, Snrnp40, Sod3, Sorbs1, Sorbs2, Sox8, Spaca5, Spart, Speg, Srarp, Srgap2, Srl, Ssxa1, Ssxb1,
Ssxb10, Ssxb13, Ssxb2, Ssxb3, Ssxb5, Ssxb6, Ssxb8, Ssxb9, Stac2, Stk32b, Stum, Sulf1, Sun1, Susd2, Susd5, Syne1, Synpo, Synpo2, Syt11, Taf1b, Tagln, Tax1bp1, Tbc1d1, Tbck, Tbx1,
Tbx18, Tbx2, Tbxa2r, Tcp11l1, Tead3, Tex56, Tff3, Tfpi, Tgfb1i1, Thsd4, Tia1, Ticam1, Tie1, Timp2, Tinagl1, Tipin, Tln2, Tm4sf1, Tm4sf5, Tmco4, Tmem164, Tmem35b, Tmem47, Tmod1, Tmtc1,
Tnfaip8l3, Tnfrsf12a, Tnxb, Tor1aip2, Tpgs2, Tpk1, Tpm1, Tpm2, Trabd2b, Trio, Trpc3, Trpc6, Trps1, Tshz3, Tspan2, Ttc21b, Ttc29, Tyrp1, Uap1, Ube2j2, Ubr5, Umodl1, Usp11, Vasn, Vegfc,
Vgll3, Vim, Vipr2, Vps13b, Vps35l, Vstm2a, Wee1, Wfdc1, Wtip, Wwc2, Yipf4, Yju2, Zbtb14, Zbtb18, Zc3h12c, Zc3h13, Zc3h8, Zeb2, Zfp11, Zfp13, Zfp182, Zfp329, Zfp334, Zfp398, Zfp423,
Zfp457, Zfp521, Zfp595, Zfp638, Zfp738, Zfp953, Zfpm2, Zfy1, Zfy2, Znrf3, Zzz3
